microRNA: mmu-miR-207
Species: Mus musculus
Database: DIANA-TarBase v9

Targets supported by HITS-CLIP (1):
Iqgap3
